Organism: Homo sapiens
Source: MSigDB 2026.2.Hs, Human Phenotype Ontology

Members (16):
ACBD6, ARPC4, CLCN3, CSNK2A1, KAT5, KDM6B, LRRC7, MAU2, NOTCH3, OFD1, PAN2, RNU5B-1, SATB2, SETBP1, TAOK1, TLK2

Set: HP_FREQUENT_TEMPER_TANTRUMS
Frequent temper tantrums. Temper tantrums that occur more frequently compared to the temper tantrums that are a part of the normal developmental process. []
Exact source: HP:0025161
